Sciatic Neuropathy
Homo sapiens, Harmonizome dataset DisGeNET Gene-Disease Associations

PRISM. (Human Disease Ontology, DOID_11446)

Link: https://www.disgenet.org/browser/0/1/0/C0149940
Set type: disease
Association: gene-disease associations curated from genetic association studies
Measurement: genetic association by data aggregation from genome-wide association and other genetic association studies

Genes (113):
HMOX1, PDGFRB, NGFR, PLAU, NTS, KCNJ8, KCNC4, CDKN1B, ICAM1, IL1B, ELAVL4, TNFRSF1B, CASP8, TNF, CAPN2, RPSA, SERPINE1, RCHY1, NOS1AP, PPARGC1A, NLGN3, GDNF, FAS, APOA1, MAP2,
MMP9, CNR2, GRIN1, QARS1, IL6, CAT, MC4R, CACNA1D, SLC17A8, NMNAT1, LRP1, CAV1, FUBP1, CALCA, MAG, BDKRB2, ITGAL, REG3A, NEFL, APOE, NEFM, AMIGO3, CASP7, RANGAP1, LAMP2,
HSD3B1, RARB, ITGB2, RGMA, MPZ, ABCC9, GFRA3, HMGB1, CRCP, MTOR, BDKRB1, CASP12, SNW1, RARA, NLGN2, NF1, CREB1, SOD1, CACNA1I, NRG1, SLC17A7, IL6R, ABCC8, PCNA, CX3CR1,
CYP11A1, GFRA1, CCL2, RXRA, PMP22, C3, PDGFRA, IL10, CAPN1, GSK3B, PLAT, KARS1, PTN, FGFR1, PTAFR, RANBP1, GRIN2B, CRH, AKAP12, DBN1, RAN, TLR4, AGT, OPRL1, CCL5,
JAM3, TNFRSF1A, HRH3, PCSK5, CASP3, NFKBIA, KCNJ11, SCN10A, MYH4, CYP17A1, BDNF, CACNA1H, NEFH
